elastic fiber
Sus scrofa, Gene Ontology annotations

An supramolecular fiber that consists of an insoluble core of polymerized tropoelastin monomers and a surrounding mantle of microfibrils. Elastic fibers provide elasticity and recoiling to tissues and organs, and maintain structural integrity against mechanical strain.

Identifier: GO:0071953
Synonyms: elastic fibre; elastin fiber
Parent terms: is a supramolecular fiber; part of non-collagenous component of interstitial matrix
Child terms with annotated genes: microfibril (17); EMILIN complex (3); multimerin complex (1)
Aspect: cellular component
Evidence codes: IEA electronic annotation

Genes annotated directly (3):
- EFEMP2 (EGF containing fibulin extracellular matrix protein 2): located in, IEA
- ELN (elastin): located in, IEA
- MFAP4 (microfibril associated protein 4): located in, IEA

Further genes annotated to more specific terms (20):
COL16A1, COL6A1, EMILIN1, EMILIN2, EMILIN3, FBLN2, FBN1, FBN2, FBN3, HSPG2, LAMA1, LTBP1, LTBP2, LTBP3, MFAP1, MFAP2, MFAP5, MMRN1, TGFBI, THSD4
